microRNA set: regulation of endothelial cell migration (GO:0010594)
Species: Homo sapiens
Database: miEAA, GO Annotations indirect mature

microRNAs (215):
hsa-let-7a-5p, hsa-let-7c-5p, hsa-let-7e-5p, hsa-let-7f-5p, hsa-miR-1178-3p, hsa-miR-1184, hsa-miR-122-5p, hsa-miR-1250-3p, hsa-miR-125a-3p, hsa-miR-1273h-5p, hsa-miR-129-5p, hsa-miR-1290, hsa-miR-1298-3p, hsa-miR-1301-3p, hsa-miR-130b-5p, hsa-miR-132-3p, hsa-miR-135a-5p, hsa-miR-138-5p, hsa-miR-143-3p, hsa-miR-1468-3p, hsa-miR-149-3p, hsa-miR-149-5p, hsa-miR-150-5p, hsa-miR-153-5p, hsa-miR-155-5p,
hsa-miR-181b-2-3p, hsa-miR-181b-3p, hsa-miR-1827, hsa-miR-183-5p, hsa-miR-185-5p, hsa-miR-186-3p, hsa-miR-186-5p, hsa-miR-1910-3p, hsa-miR-193a-3p, hsa-miR-196a-5p, hsa-miR-203b-3p, hsa-miR-204-3p, hsa-miR-21-5p, hsa-miR-212-3p, hsa-miR-214-5p, hsa-miR-2276-5p, hsa-miR-24-3p, hsa-miR-296-3p, hsa-miR-298, hsa-miR-29a-3p, hsa-miR-30b-3p, hsa-miR-30c-1-3p, hsa-miR-30c-2-3p, hsa-miR-3119, hsa-miR-3149,
hsa-miR-3165, hsa-miR-3167, hsa-miR-3185, hsa-miR-3187-3p, hsa-miR-3190-5p, hsa-miR-3192-5p, hsa-miR-3198, hsa-miR-3202, hsa-miR-320a-3p, hsa-miR-320b, hsa-miR-3612, hsa-miR-3663-5p, hsa-miR-3675-3p, hsa-miR-3689a-3p, hsa-miR-3689b-3p, hsa-miR-3689c, hsa-miR-378a-5p, hsa-miR-379-5p, hsa-miR-383-3p, hsa-miR-383-5p, hsa-miR-3926, hsa-miR-3929, hsa-miR-3934-5p, hsa-miR-423-5p, hsa-miR-4271,
hsa-miR-4284, hsa-miR-4309, hsa-miR-4314, hsa-miR-4418, hsa-miR-4420, hsa-miR-4433a-3p, hsa-miR-4434, hsa-miR-4435, hsa-miR-4446-5p, hsa-miR-4478, hsa-miR-4481, hsa-miR-4511, hsa-miR-4516, hsa-miR-4531, hsa-miR-4533, hsa-miR-4534, hsa-miR-455-3p, hsa-miR-4635, hsa-miR-4646-5p, hsa-miR-4649-3p, hsa-miR-4653-3p, hsa-miR-4654, hsa-miR-4660, hsa-miR-4680-5p, hsa-miR-4683,
hsa-miR-4684-5p, hsa-miR-4701-5p, hsa-miR-4708-5p, hsa-miR-4716-3p, hsa-miR-4722-5p, hsa-miR-4725-3p, hsa-miR-4728-5p, hsa-miR-4745-5p, hsa-miR-4753-3p, hsa-miR-4755-3p, hsa-miR-4755-5p, hsa-miR-4768-3p, hsa-miR-4768-5p, hsa-miR-4769-5p, hsa-miR-4770, hsa-miR-4772-5p, hsa-miR-4790-3p, hsa-miR-4802-3p, hsa-miR-4803, hsa-miR-484, hsa-miR-485-5p, hsa-miR-495-5p, hsa-miR-5004-3p, hsa-miR-5006-3p, hsa-miR-501-3p,
hsa-miR-502-3p, hsa-miR-504-3p, hsa-miR-5047, hsa-miR-509-3-5p, hsa-miR-509-5p, hsa-miR-5187-5p, hsa-miR-543, hsa-miR-548ae-3p, hsa-miR-548ah-3p, hsa-miR-548aj-3p, hsa-miR-548aj-5p, hsa-miR-548am-3p, hsa-miR-548aq-3p, hsa-miR-548aw, hsa-miR-548c-3p, hsa-miR-548f-5p, hsa-miR-548g-5p, hsa-miR-548j-3p, hsa-miR-548s, hsa-miR-548x-3p, hsa-miR-548x-5p, hsa-miR-549a-3p, hsa-miR-5693, hsa-miR-5703, hsa-miR-571,
hsa-miR-588, hsa-miR-6079, hsa-miR-6088, hsa-miR-6131, hsa-miR-615-3p, hsa-miR-625-5p, hsa-miR-640, hsa-miR-642a-5p, hsa-miR-650, hsa-miR-651-3p, hsa-miR-6511a-5p, hsa-miR-6514-3p, hsa-miR-6514-5p, hsa-miR-6516-5p, hsa-miR-653-3p, hsa-miR-665, hsa-miR-6728-5p, hsa-miR-6731-5p, hsa-miR-6747-3p, hsa-miR-6759-3p, hsa-miR-6771-3p, hsa-miR-6779-5p, hsa-miR-6780a-5p, hsa-miR-6780b-5p, hsa-miR-6785-5p,
hsa-miR-6788-5p, hsa-miR-6790-3p, hsa-miR-6794-5p, hsa-miR-6799-5p, hsa-miR-6808-5p, hsa-miR-6811-3p, hsa-miR-6817-3p, hsa-miR-6821-3p, hsa-miR-6833-3p, hsa-miR-6847-3p, hsa-miR-6849-3p, hsa-miR-6873-3p, hsa-miR-6878-5p, hsa-miR-6880-5p, hsa-miR-6883-5p, hsa-miR-6884-5p, hsa-miR-6890-3p, hsa-miR-6892-3p, hsa-miR-6893-5p, hsa-miR-7-5p, hsa-miR-7106-5p, hsa-miR-7110-3p, hsa-miR-7158-3p, hsa-miR-7160-5p, hsa-miR-744-3p,
hsa-miR-764, hsa-miR-767-5p, hsa-miR-7850-5p, hsa-miR-7977, hsa-miR-8055, hsa-miR-8070, hsa-miR-8071, hsa-miR-8082, hsa-miR-8085, hsa-miR-876-5p, hsa-miR-877-3p, hsa-miR-877-5p, hsa-miR-891b, hsa-miR-937-3p, hsa-miR-940
